# Breast_Wang05_36genes

Organism: Homo sapiens
Source: GeneSigDB
Tissue: Breast
Study organism: Human
Platform: affy_U133A
Source paper: PMID 15735726, Table11

Table 1. Genes induced by 5-AzaC treatment a Fold induction of expression  averaged between all probe sets for a given gene on the U133 arrays. b Ratio of expression in the MDA468 line compared to DU99 after treatment. c Existence of a CpG island spanning an area of at least 300 bp over the 5' end of the gene and number of CpG's within this region

Genes (32):
- CAV1 (caveolin 1)
- CAVIN1 (caveolae associated protein 1)
- CDC25A (cell division cycle 25A)
- CLC (Charcot-Leyden crystal galectin)
- CTNNA1 (catenin alpha 1)
- DKK1 (dickkopf Wnt signaling pathway inhibitor 1)
- DUSP1 (dual specificity phosphatase 1)
- EPHA2 (EPH receptor A2)
- ETV5 (ETS variant transcription factor 5)
- F3 (coagulation factor III, tissue factor)
- FOSL1 (FOS like 1, AP-1 transcription factor subunit)
- FYN (FYN proto-oncogene, Src family tyrosine kinase)
- GADD45A (growth arrest and DNA damage inducible alpha)
- GJB3 (gap junction protein beta 3)
- INHBA (inhibin subunit beta A)
- IRS2 (insulin receptor substrate 2)
- KRT17 (keratin 17)
- MAFF (MAF bZIP transcription factor F)
- MYO1B (myosin IB)
- PTPRG (protein tyrosine phosphatase receptor type G)
- SERPINB8 (serpin family B member 8)
- SLC3A2 (solute carrier family 3 member 2)
- SLC7A5 (solute carrier family 7 member 5)
- SLC9A1 (solute carrier family 9 member A1)
- SMURF2 (SMAD specific E3 ubiquitin protein ligase 2)
- SPHK1 (sphingosine kinase 1)
- STK17A (serine/threonine kinase 17a)
- THBS1 (thrombospondin 1)
- TNFRSF10B (TNF receptor superfamily member 10b)
- TUBB (tubulin beta class I)
- UPP1 (uridine phosphorylase 1)
- ZYX (zyxin)
